Gene set: NCI-H835
Species: Homo sapiens
Database: Harmonizome dataset COSMIC Cell Line Gene CNV Profiles
Description: disease: carcinoid (Cell Line Ontology, CLO_0008120)
Set type: cell line
Association: gene-cell line associations by copy number variation of gene across cell lines
Measurement: copy number variation by microarray

Low copy number (3):
UGT2B28, OR52N5, OR52N1
